Organism: Homo sapiens
Source: ChEA3, GTEx co-expression library
Content: the 300 genes whose expression follows the factor's most closely across GTEx samples

Co-expressed genes (300):
ZNF333, LINC01772, LRCH3, TRIM52, CROCCP3, BCLAF3, NSD3, BICD1, ZNF767P, ZNF785, ZNF337, EZH1, ZNF493, CPSF6, KMT2A, PHIP, POGZ, POU2F1, ZNF397, ZNF484, ZDHHC17, ZNF841, DFFB, ZNF182, SENP7,
ZBED8, SPIN3, TRMT10B, ZSCAN26, TNRC6C, EMSY, TRDMT1, TNRC6B, TTC21B, SRRM1, LUC7L3, KCNQ1OT1, RAPGEF6, STARD4-AS1, TRANK1, MAP3K12, TAS2R14, ZKSCAN7, LINC00173, ZSCAN30, EPC1, BICRAL, STX16, LENG8-AS1, OSGEP,
ZNF549, CAPRIN2, MECP2, EXOSC10, MRNIP, RASA2, CCNT2, PNISR, PHF2, ZNF248, ZBTB37, MCM3AP-AS1, BPTF, TMEM260, MAP1LC3B2, NICN1, PCDHA2, SETD5, RPL32P3, SEC31B, CELF1, ZNF169, ZNF175, EPM2AIP1, KIAA1614,
NRF1, KIN, RBM5, CLK4, ZNF417, ANKRD36, ZFP14, RBM33, MAU2, NRIP2, FAM13A-AS1, C2CD5, RBFADN, ZNF506, STAT5B, ZNF780B, MAML1, PRRT2, LIN7A, EML5, MAN2A2, U2SURP, SPRY3, KCND1, VPS13C,
TET1, RNF146, ZC3H6, PDE6C, ZNF519, CEP120, ATXN2, TAS2R5, AGO3, PMS2P3, KCNAB3, SLC35E2A, CPLANE1, TRIM3, ZNF529, PAXBP1, ZNF37BP, GPRASP1, GIT2, MED23, PLEKHA8, TTC28-AS1, RAD52, ZRANB2, HYCC2,
ZNF793, TMEM120B, ZNF862, MICAL3, RBM4B, SP4, ZNF638, RUNX1T1, ZNF738, ARMCX4, GPALPP1, UNKL, CEP44, C20orf204, UBAP1L, SEPTIN7P2, C9orf72, USP49, PRMT7, LAS1L, TSC1, AMT, BOD1L1, ACBD6, TMEM147,
RXRB, ANKRD6, ZNF347, SENP5, JMJD1C, GPATCH8, RELN, ZNF528, RSBN1, GPR173, RBFOX2, GVQW3, CEP290, CDAN1, ZNF227, ZNF660, GATAD2B, TOMM22, ZNF471, PRKCZ-AS1, KLF3-AS1, TAS2R4, MUTYH, USP45, PAXIP1-AS2,
ZNF783, PDS5B, ZNF512, RFXAP, C8orf44, RAB37, KPNA5, RASGEF1C, ZNF776, C20orf203, TAS2R19, SLC35E2B, MED28, RNPC3, KLHDC1, CTC1, CDH7, GLRX3, POU6F1, GUCA1B, LHX4, HECTD4, ARVCF, CAPN10-DT, ANKZF1,
TENM1, GFOD3P, PLXNA3, MORN1, ZNF157, INPP4A, RBM12B, WBP1, KAT8, ZNF418, TLE2, DGKE, TIA1, PKD1, DNMT3A, GNRH1, USP3, ZNF566, ZNF334, RAD51-AS1, MTERF4, ZNF594, ZEB1-AS1, DMTF1, CAMKK2,
CEP295, PCOLCE-AS1, RBM25, INPP5B, PCBP4, LINC02449, SFI1, BRAF, ACD, LINC00304, XKR7, ZNF532, RUFY2, RSBN1L, ALS2, L1CAM, ERCC3, PER3, CERS5, RAB11A, MTCL1, ZNF521, YEATS2, SHF, FLCN,
FBXO11, RPAP2, KCTD7, COL27A1, GAS7, SNRNP48, ZNF585A, ZNF510, LINC02102, FLT3, E2F5, MAPK8IP3, ZNF611, MAB21L1, MTCL2, ARL10, RICTOR, SLC26A10P, RRP7BP, ATM, ZNF382, MGRN1, DCP2, KDM4C, R3HDM2,
ZNF514, ADAMTS16, ARID4A, SSPOP, NLGN2, ZNF678, NAA20, BRICD5, SLC25A27, ZNF83, AGO1, DIP2A, UHRF2, DDX17, ACVR2B, NRXN3, VSX1, ZNF615, PRANCR, ZIC4, EN2, ZNF250, ZNF30, SYNE1, UCHL3

Transcription factor: ZNF445 (zinc finger protein 445)
